Organism: Homo sapiens
Source: DISEASES (Jensen lab), knowledge channel; confidence from 1 to 5

Genes annotated directly: confidence 5, MedlinePlus (14):
BLK, INS, PAX4, HNF4A, HNF1A, PDX1, KLF11, APPL1, KCNJ11, HNF1B, ABCC8, NEUROD1, GCK, CEL

Term: maturity-onset diabetes of the young
A diabetes mellitus that has material basis in autosomal dominant inheritance of mutations in the MODY genes impacting beta-cell function, typically occurring before 25 years of age and caused by primary insulin secretion defects.
Identifier: DOID:0050524
Synonyms: Mason-type diabetes; maturity-onset diabetes mellitus in young; MODY
Parent terms: is a autosomal dominant disease; is a diabetes mellitus
